ureteric bud morphogenesis
Homo sapiens, miEAA, miRPathDB GO Biological process mature

microRNAs (25):
hsa-miR-101-3p, hsa-miR-125a-5p, hsa-miR-126-3p, hsa-miR-140-5p, hsa-miR-145-5p, hsa-miR-148a-3p, hsa-miR-153-3p, hsa-miR-196b-5p, hsa-miR-199a-5p, hsa-miR-200c-3p, hsa-miR-203a-3p, hsa-miR-205-5p, hsa-miR-206, hsa-miR-21-5p, hsa-miR-212-3p, hsa-miR-29b-3p, hsa-miR-324-3p, hsa-miR-33b-5p, hsa-miR-34a-3p, hsa-miR-378a-3p, hsa-miR-448, hsa-miR-451a, hsa-miR-503-5p, hsa-miR-574-3p, hsa-miR-744-5p
